Organism: Homo sapiens
Source: Harmonizome dataset HMDB Metabolites of Enzymes
Set type: metabolite
Association: protein-metabolite associations by manual literature curation
Measurement: association by literature curation

Genes (34):
- SLC27A1 (solute carrier family 27 member 1)
- APOE (apolipoprotein E)
- CPT1B (carnitine palmitoyltransferase 1B)
- CPT2 (carnitine palmitoyltransferase 2)
- MOGAT3 (monoacylglycerol O-acyltransferase 3)
- PNPLA4 (patatin like domain 4, phospholipase and triacylglycerol lipase)
- PNLIPRP1 (pancreatic lipase related protein 1)
- LIPA (lipase A, lysosomal acid type)
- APOA1 (apolipoprotein A1)
- LIPF (lipase F, gastric type)
- DGAT1 (diacylglycerol O-acyltransferase 1)
- APOC3 (apolipoprotein C3)
- PNLIPRP2 (pancreatic lipase related protein 2 (gene/pseudogene))
- LIPE (lipase E, hormone sensitive type)
- MOGAT1 (monoacylglycerol O-acyltransferase 1)
- APOA5 (apolipoprotein A5)
- MTTP (microsomal triglyceride transfer protein)
- CES1 (carboxylesterase 1)
- PNPLA3 (patatin like domain 3, 1-acylglycerol-3-phosphate O-acyltransferase)
- CPT1A (carnitine palmitoyltransferase 1A)
- PLB1 (phospholipase B1)
- CD36 (CD36 molecule (CD36 blood group))
- P4HB (prolyl 4-hydroxylase subunit beta)
- MGLL (monoglyceride lipase)
- LIPC (lipase C, hepatic type)
- LIPG (lipase G, endothelial type)
- DGAT2 (diacylglycerol O-acyltransferase 2)
- MOGAT2 (monoacylglycerol O-acyltransferase 2)
- PNLIP (pancreatic lipase)
- CEL (carboxyl ester lipase)
- LPL (lipoprotein lipase)
- CETP (cholesteryl ester transfer protein)
- APOB (apolipoprotein B)
- APOA4 (apolipoprotein A4)

Set: TG(22:0/20:5(5Z,8Z,11Z,14Z,17Z)/18:3(9Z,12Z,15Z))
Link: http://www.hmdb.ca/metabolites/HMDB46924
